Organism: Saccharomyces cerevisiae S288C
Source: Gene Ontology annotations
Aspect: biological process
Evidence codes: IMP mutant phenotype

Genes annotated directly (1):
- SRX1 (sulfiredoxin): involved in, IMP (has input TSA1) PMID:15163410

Further genes annotated to more specific terms (15):
- BIK1 (Bik1p)
- BUD14 (protein phosphatase regulator BUD14)
- AIM21 (Aim21p)
- CAP2 (F-actin-capping protein subunit beta)
- CAP1 (Cap1p)
- BNR1 (formin BNR1)
- TWF1 (twinfilin TWF1)
- GLC7 (type 1 serine/threonine-protein phosphatase catalytic subunit GLC7)
- AIM3 (Aim3p)
- ABP1 (Abp1p)
- KIP3 (tubulin-dependent ATPase KIP3)
- AIP5 (Aip5p)
- BNI1 (formin BNI1)
- AIP1 (Aip1p)
- TDA2 (Tda2p)

GO term: negative regulation of protein polymerization
Any process that stops, prevents, or reduces the frequency, rate or extent of the process of creating protein polymers.
Identifier: GO:0032272
Synonyms: down regulation of protein polymerization; down-regulation of protein polymerization; downregulation of protein polymerization
Parent terms: is a negative regulation of protein-containing complex assembly; is a regulation of protein polymerization
Regulates: negatively regulates protein polymerization
Child terms with annotated genes: negative regulation of actin filament polymerization (13); negative regulation of microtubule polymerization (2)
